Organism: Homo sapiens
Source: Enrichr library DSigDB
Set type: genes related to a drug: targets, kinase assay hits, perturbation signatures and literature links
Resource: http://tanlab.ucdenver.edu/DSigDB/DSigDBv1.0/

Genes (12):
- CYP3A4 (cytochrome P450 family 3 subfamily A member 4)
- ALOX15 (arachidonate 15-lipoxygenase)
- SMN2 (survival of motor neuron 2, centromeric)
- ABCC1 (ATP binding cassette subfamily C member 1 (ABCC1 blood group))
- HSD17B10 (hydroxysteroid 17-beta dehydrogenase 10)
- ALDH1A1 (aldehyde dehydrogenase 1 family member A1)
- MAPT (microtubule associated protein tau)
- SMN1 (survival of motor neuron 1, telomeric)
- MAPK1 (mitogen-activated protein kinase 1)
- HPGD (15-hydroxyprostaglandin dehydrogenase)
- POLK (DNA polymerase kappa)
- KDM4E (lysine demethylase 4E)

Gene list: 3',4'-Dihydroxyflavone CTD 00001334
